DESMETHOXYYANGONIN
Homo sapiens, DGIdb

Targets (4):
- CYP3A4 (cytochrome P450 family 3 subfamily A member 4): DTC
- AHR (aryl hydrocarbon receptor): DTC
- SMN1 (survival of motor neuron 1, telomeric): DTC
- SMN2 (survival of motor neuron 2, centromeric): DTC
